Organism: Mus musculus
Source: MSigDB 2026.2.Mm, Mammalian Phenotype Ontology

Members (83):
- Acp5 (acid phosphatase 5, tartrate resistant)
- Adipoq (adiponectin, C1Q and collagen domain containing)
- Adrb2 (adrenergic receptor, beta 2)
- Ager (advanced glycosylation end product-specific receptor)
- Atp6v0d2 (ATPase, H+ transporting, lysosomal V0 subunit D2)
- Calcr (calcitonin receptor)
- Ccdc154 (coiled-coil domain containing 154)
- Cd14 (CD14 antigen)
- Clcn7 (chloride channel, voltage-sensitive 7)
- Col1a1 (collagen, type I, alpha 1)
- Csf1 (colony stimulating factor 1 (macrophage))
- Csf1r (colony stimulating factor 1 receptor)
- Ctsk (cathepsin K)
- Cxxc5 (CXXC finger 5)
- Dcstamp (dendrocyte expressed seven transmembrane protein)
- Esrra (estrogen related receptor, alpha)
- Fermt3 (fermitin family member 3)
- Fndc5 (fibronectin type III domain containing 5)
- Fos (Fos proto-oncogene, AP-1 transcription factor subunit)
- Gab2 (growth factor receptor bound protein 2-associated protein 2)
- Gcm2 (glial cells missing homolog 2)
- Gja1 (gap junction protein, alpha 1)
- Gsk3b (glycogen synthase kinase 3 beta)
- Gsn (gelsolin)
- Gt(ROSA)26Sor (gene trap ROSA 26, Philippe Soriano)
- Gulp1 (GULP, engulfment adaptor PTB domain containing 1)
- Hcst (hematopoietic cell signal transducer)
- Hivep3 (human immunodeficiency virus type I enhancer binding protein 3)
- Htr1b (5-hydroxytryptamine (serotonin) receptor 1B)
- Jdp2 (Jun dimerization protein 2)
- Khdrbs1 (KH domain containing, RNA binding, signal transduction associated 1)
- Kl (klotho)
- Lep (leptin)
- Lgals3 (lectin, galactose binding, soluble 3)
- Lrp5 (low density lipoprotein receptor-related protein 5)
- Lrrk1 (leucine-rich repeat kinase 1)
- Ltbp3 (latent transforming growth factor beta binding protein 3)
- Matn3 (matrilin 3)
- Mc4r (melanocortin 4 receptor)
- Mitf (melanogenesis associated transcription factor)
- Mmp13 (matrix metallopeptidase 13)
- Mmp9 (matrix metallopeptidase 9)
- Nbr1 (NBR1, autophagy cargo receptor)
- Nfe2 (nuclear factor, erythroid derived 2)
- Nfkb2 (nuclear factor of kappa light polypeptide gene enhancer in B cells 2, p49/p100)
- Nos2 (nitric oxide synthase 2, inducible)
- Npffr2 (neuropeptide FF receptor 2)
- Ostm1 (osteopetrosis associated transmembrane protein 1)
- Pcdh7 (protocadherin 7)
- Per1 (period circadian clock 1)
- Pgr (progesterone receptor)
- Plekhm1 (pleckstrin homology and RUN domain containing M1)
- Plekho1 (pleckstrin homology domain containing O1)
- Plxna1 (plexin A1)
- Pparg (peroxisome proliferator activated receptor gamma)
- Rin3 (Ras and Rab interactor 3)
- Sbno2 (strawberry notch 2)
- Selenow (selenoprotein W)
- Sfrp4 (secreted frizzled-related protein 4)
- Sh3bp2 (SH3-domain binding protein 2)
- Siglec15 (sialic acid binding Ig-like lectin 15)
- Smurf1 (SMAD specific E3 ubiquitin protein ligase 1)
- Snx10 (sorting nexin 10)
- Sost (sclerostin)
- Sostdc1 (sclerostin domain containing 1)
- Spi1 (Spi-1 proto-oncogene)
- Spon1 (spondin 1, (f-spondin) extracellular matrix protein)
- Src (src proto-oncogene, non-receptor tyrosine kinase)
- Stat1 (signal transducer and activator of transcription 1)
- Tars3 (threonyl-tRNA synthetase 3)
- Tcirg1 (T cell, immune regulator 1, ATPase, H+ transporting, lysosomal V0 protein A3)
- Thra (thyroid hormone receptor alpha)
- Tlr4 (toll-like receptor 4)
- Tm4sf19 (transmembrane 4 L six family member 19)
- Tmem64 (transmembrane protein 64)
- Tnfrsf11a (tumor necrosis factor receptor superfamily, member 11a, NFKB activator)
- Tnfsf11 (tumor necrosis factor (ligand) superfamily, member 11)
- Tob1 (transducer of ErbB-2.1)
- Traf6 (TNF receptor-associated factor 6)
- Trp53 (transformation related protein 53)
- Tyrobp (TYRO protein tyrosine kinase binding protein)
- Vdr (vitamin D (1,25-dihydroxyvitamin D3) receptor)
- Zfp467 (zinc finger protein 467)

Gene list: MP_INCREASED_BONE_MASS
an increase in the total amount of bone tissue contained in the skeleton
Exact source: MP:0005605
